Organism: Homo sapiens
Source: Enrichr library GWAS Catalog 2025
Set type: genes mapped to variants associated with a trait
Resource: https://www.ebi.ac.uk/gwas

Genes (13):
TRPM3, REPS1, STMN2, CAP2, PTCHD1, TRIM58, MTMR12, SLC26A9, OR52I2, NRG1, OSMR, CSMD2, PHACTR1

Set: RESPONSE TO SEROTONIN REUPTAKE INHIBITORS IN MDD
